Transcription factor: ZSCAN20 (zinc finger and SCAN domain containing 20)
Species: Homo sapiens
Database: ChEA3 tissue library, circulatory
Content: genes co-expressed with the factor in samples of this tissue

Co-expressed genes (300):
AL109923.1, ZNF132, NBAS, HDLBP, AC096949.1, GOLGA3, ZNF805, ANKRD27, TP53BP1, KLHL11, ZFYVE9, ASCC3, PMS2P3, COPA, FLNA, RP11-613M10.8, SEC23A, IFT70A, RP11-1070B7.3, CTBP2P8, AC092835.2, GCN1, NTN3, AC004945.1, RP11-98J23.2,
CLPB, ELP1, RP11-486G15.1, TMX2P1, GTF3C1, IARS1, SMG1P6, COPG1, RTL1, ZNF79, AARS2, RPN1, TRIO, EXOC4, PTCHD3P1, MTMR4, DDB1, ALDH18A1, FSBP, UGGT1, SLC9D1, SURF4, ZNF324B, IFT172, DYNC1H1,
TLN1, TAS1R3, AC109631.1, RPS3P2, TRIM17, ARHGEF18, RP11-541M12.3, ZNF112, ZNF229, GCC1, AF011889.5, GPRASP2, DHX32, PFKL, AC007279.2, TXLNA, ALKBH5, ABCB6, TRIM35, INTS4, TRIM32, KLHL36, ZNF627, RP11-635N19.2, SLC2A3P1,
MED23, CYFIP1, ZKSCAN5, TCAF1P1, VPS16, COPB1, MARCKSL1P1, SBF1, KRT18P31, FAN1, AHNAK2, IFT140, RP11-359B20.1, RXFP4, CHD8, AC093724.2, YPEL4, AC124312.1, ERCC6, RIMKLBP2, FBXW11, VPS18, CDCA4P4, APBA2, RP11-170N16.2,
DOCK1, RP11-467J12.3, SKIC3, ZNF343, KDM5B, ANKRD61, CAND1, SLC7A5P2, INVS, SAMD11P1, PHB1P2, AC007312.3, NUTF2P5, PARD3, SLC2A3P4, CAMSAP1, FBH1, ZNF221, MYO1E, RP3-355L5.3, ESYT1, RP11-598P20.3, GLUD1, STRIP1, DNAJC14,
BBS12, SMG8, HK1, NDUFA9P1, ACTR8, AC130709.1, DENND5A, CYP4A22, ATP1B1P1, RP11-192M23.1, CTD-2375G15.1, HECTD1, RPEP1, ADAMTS6, AC127070.1, EVC2, RP3-522J7.5, RETREG3, RP11-46A10.6, ARFGEF2, RP11-506H20.2, ZNF646, BICD2, ATP6V1A, RPS6KC1,
SNX25, ATRN, ZXDA, BLTP2, EMC1, CLTC, SRGAP2D, RP11-12A20.4, GAPDHP55, TBC1D14, AC009237.8, RP11-797J4.1, SNAI3, AKR1E2, NSFP1, AP004289.1, PFKP, TIGD6, RBSN, ZBTB32, AC006195.2, COPB2, H4C2, HPS6, LAMB2,
PDCD11, PIK3R4, LDHAL6B, TBL2, CTTN, POLG, H4C5, CTD-2547E10.6, TNPO3, FARS2, YEATS2, RETREG2, OR7E13P, CUL7, SLC35G6, MFAP3, IFT70B, PLEKHG6, ZNF607, RP11-445J14.1, DHX40, DHX8, AMOTL1, PANX1, SNAP47,
DIDO1, PLXNA1, AC003989.4, FBXO38, POLR3D, UBE3C, COG4, CHCHD4P5, AF131215.1, BLID, SNRPCP4, DCTN1, TAS2R50, AC093616.4, PCDHGB4, PRR13P1, SEC13, ZSCAN23, KATNIP, CTD-2522E6.4, SLC22A13, VPS50, RP11-390P2.2, DNAJC5, LARS1,
PJA1, USP9X, EFL1, FBXO21, RP11-767L7.2, STN1, ITM2BP1, SPECC1L, RP11-317B17.4, SRMP2, PHB1P12, RP11-956A19.1, ANKRD30BL, PRDX2P3, PHB1P6, RP5-849H19.2, RP11-420B22.2, NFU1P2, SLC25A39P1, SLC26A1, USP19, OR2C3, CUL4A, MCCD1, PPEF2,
WDFY1, AP004290.1, RP11-263K4.1, H3C6, AEN, MVP, PDP1, SMCR8, EXOC2, ZNF616, EIF4B, RP5-979D14.1, PRMT1P1, FRMD6, PLEC, H2BC5, RP11-474L23.3, ZNF45, NUP133, DGKQ, H3P4, ASB7, JMJD4, VPS41, RP11-451H23.1,
ELP3, ZNF845, H4C8, PARG, FAM114A1, RP11-631M21.7, KHNYN, AC090094.1, STT3B, H2BC18, UBA52P8, RP11-451F14.1, FOCAD, NRSN1, SUMO2P14, ATMIN, AC006499.4, ATP8B2, RP11-17P16.2, XPC, BCAT1, AC009014.3, TYW1, TYW2, ZNF625
